Organism: Schizosaccharomyces pombe
Source: PomBase single-locus phenotype annotations

Genes whose perturbation gives this phenotype (3):
- cmk1 (calcium/calmodulin-dependent protein kinase Cmk1): cmk1delta (deletion, Western blot assay) PMID:25081204
- ckk2 (calcium/calmodulin-dependent (CaMKK) protein kinase kinase Ckk2/Ppk34): ckk2delta (deletion, Western blot assay) PMID:25081204
- prz1 (calcineurin-responsive transcription factor Prz1): prz1delta (deletion, Western blot assay) PMID:25081204

Phenotype: decreased protein level during cellular response to calcium ion
A cell phenotype observed in the vegetative growth phase of the life cycle in which the amount of protein measured in a cell during a cellular response to calcium ions is lower than normal. Total protein or a specific protein may be affected.
Identifier: FYPO:0004451
Synonyms: decreased protein level during cellular response to calcium; decreased protein level during cellular response to calcium ion during vegetative growth; reduced protein level during cellular response to calcium ion
Parent terms: is a decreased protein level during vegetative growth
